microRNA set: GO0005179 hormone activity
Species: Rattus norvegicus
Database: miEAA, miRWalk GO mature

microRNAs (4):
- rno-miR-1-3p
- rno-miR-206-3p
- rno-miR-320-3p
- rno-miR-34a-5p
